Organism: Homo sapiens
Source: Enrichr library Orphanet Augmented 2021
Set type: genes associated with a disease
Resource: http://www.orphadata.org/

Genes (106):
LAX1, CRYBB2, OR2T3, TLR10, OR2T34, GML, FDXACB1, PSMA8, TXNL4B, OR2G6, OR10H4, P2RY10, RHOH, GJA8, TRAJ35, OR6S1, ESR2, MAP4K1, CRYGS, DCAF4L1, TRAJ47, OR4D1, WASHC2FP, SHLD1, RAD9B,
OR4M1, CLECL1, CLEC17A, SPATA1, OR10H3, TRIM64C, LY9, OR2T7, LTA, RAD51B, SLC9B1, OR7E38P, FSAF1, PATL2, TRAJ26, AICDA, TBC1D3P3, TRAJ13, TRAJ14, HAUS8, LBHD1, STAP1, TRAJ17, OR2J1, OR1S2,
CD160, FAM231C, ARIH2OS, EAF2, CRYGA, IL12RB1, CD79A, TRAJ10, OR2T5, TRAJ11, TRAJ50, KLRG1, MS4A1, TNFRSF17, TRAJ12, OR4D11, IGLC5, OR2T2, APOBEC3H, DCLRE1C, TRAJ30, TRAJ36, SWSAP1, MTRF1, ANTXRLP1,
SAMD7, MEI1, SPMIP7, OR4D2, IL21R, CRYBA1, TRAJ21, TRAJ8, GTSF1L, BFSP2, HYPK, SETP9, TRAJ46, MIP, TRAJ16, OR2T35, EXOSC8, SLC25A19, MCOLN2, TRAJ33, OR52I2, TRAJ23, ST20, TRAJ56, OR7D4,
TRAJ25, SEPTIN1, GCNA, BTLA, TRAJ48, SNX29P2

Gene set: Early-onset sutural cataract ORPHA:98985
